Gene set: TG(20:1(11Z)/22:5(7Z,10Z,13Z,16Z,19Z)/20:2n6)
Species: Homo sapiens
Database: Harmonizome dataset HMDB Metabolites of Enzymes
Link: http://www.hmdb.ca/metabolites/HMDB50819
Set type: metabolite
Association: protein-metabolite associations by manual literature curation
Measurement: association by literature curation

Genes (34):
- PNLIPRP1 (pancreatic lipase related protein 1)
- LPL (lipoprotein lipase)
- CPT2 (carnitine palmitoyltransferase 2)
- LIPG (lipase G, endothelial type)
- MTTP (microsomal triglyceride transfer protein)
- CPT1A (carnitine palmitoyltransferase 1A)
- CD36 (CD36 molecule (CD36 blood group))
- LIPF (lipase F, gastric type)
- PNPLA3 (patatin like domain 3, 1-acylglycerol-3-phosphate O-acyltransferase)
- SLC27A1 (solute carrier family 27 member 1)
- MOGAT2 (monoacylglycerol O-acyltransferase 2)
- MOGAT1 (monoacylglycerol O-acyltransferase 1)
- APOB (apolipoprotein B)
- MGLL (monoglyceride lipase)
- CES1 (carboxylesterase 1)
- DGAT1 (diacylglycerol O-acyltransferase 1)
- DGAT2 (diacylglycerol O-acyltransferase 2)
- LIPE (lipase E, hormone sensitive type)
- MOGAT3 (monoacylglycerol O-acyltransferase 3)
- APOE (apolipoprotein E)
- APOA5 (apolipoprotein A5)
- APOC3 (apolipoprotein C3)
- CETP (cholesteryl ester transfer protein)
- PNLIP (pancreatic lipase)
- LIPC (lipase C, hepatic type)
- P4HB (prolyl 4-hydroxylase subunit beta)
- PNPLA4 (patatin like domain 4, phospholipase and triacylglycerol lipase)
- CEL (carboxyl ester lipase)
- CPT1B (carnitine palmitoyltransferase 1B)
- PLB1 (phospholipase B1)
- PNLIPRP2 (pancreatic lipase related protein 2 (gene/pseudogene))
- APOA4 (apolipoprotein A4)
- APOA1 (apolipoprotein A1)
- LIPA (lipase A, lysosomal acid type)
